Organism: Danio rerio
Source: ZFIN single-gene phenotypes, by affected structure or process
Aspect: biological process

Genes whose perturbation gives this phenotype (1):
- gmds (GDP-mannose 4,6-dehydratase): (disrupted) gmds<p31erb/p31erb> ZDB-PUB-101115-11

Phenotype: fucose biosynthetic process
The chemical reactions and pathways resulting in the formation of fucose (6-deoxygalactose).
Identifier: GO:0042353
Synonyms: fucose anabolism; fucose biosynthesis; fucose formation; fucose synthesis
Parent terms: is a fucose metabolic process; is a hexose biosynthetic process
